Papilloma of choroid plexus ORPHA:2807
Homo sapiens, Enrichr library Orphanet Augmented 2021

Set type: genes associated with a disease
Resource: http://www.orphadata.org/

Genes (101):
- CDT1 (chromatin licensing and DNA replication factor 1)
- FOXM1 (forkhead box M1)
- NCAPD2 (non-SMC condensin I complex subunit D2)
- RACK1 (receptor for activated C kinase 1)
- TRIM28 (tripartite motif containing 28)
- ASF1B (anti-silencing function 1B histone chaperone)
- NCAPH (non-SMC condensin I complex subunit H)
- RMI2 (RecQ mediated genome instability 2)
- LMNB1 (lamin B1)
- CDCA8 (cell division cycle associated 8)
- CCNB2 (cyclin B2)
- FBL (fibrillarin rRNA 2'-O-methyltransferase)
- REEP4 (receptor accessory protein 4)
- ZNF581 (zinc finger protein 581)
- PFN1 (profilin 1)
- SHMT2 (serine hydroxymethyltransferase 2)
- NOB1 (NIN1 (RPN12) binding protein 1 homolog)
- DAXX (death domain associated protein)
- PTTG1 (PTTG1 regulator of sister chromatid separation, securin)
- SLC1A5 (solute carrier family 1 member 5)
- LIG1 (DNA ligase 1)
- TK1 (thymidine kinase 1)
- RNASEH2A (ribonuclease H2 subunit A)
- TIMELESS (timeless circadian regulator)
- BIRC5 (baculoviral IAP repeat containing 5)
- NUSAP1 (nucleolar and spindle associated protein 1)
- TOP2A (DNA topoisomerase II alpha)
- TCF19 (transcription factor 19)
- MKI67 (marker of proliferation Ki-67)
- MCM7 (minichromosome maintenance complex component 7)
- RCC1 (regulator of chromosome condensation 1)
- ESPL1 (extra spindle pole bodies like 1, separase)
- EIF5A (eukaryotic translation initiation factor 5A)
- CAD (carbamoyl-phosphate synthetase 2, aspartate transcarbamylase, and dihydroorotase)
- TACC3 (transforming acidic coiled-coil containing protein 3)
- TGIF2 (TGFB induced factor homeobox 2)
- POLD1 (DNA polymerase delta 1, catalytic subunit)
- APEX1 (apurinic/apyrimidinic endodeoxyribonuclease 1)
- WRAP53 (WD repeat containing antisense to TP53)
- CDC20 (cell division cycle 20)
- UBE2C (ubiquitin conjugating enzyme E2 C)
- UBE2I (ubiquitin conjugating enzyme E2 I)
- CHEK2 (checkpoint kinase 2)
- GEMIN4 (gem nuclear organelle associated protein 4)
- CEP55 (centrosomal protein 55)
- SNRPB (small nuclear ribonucleoprotein polypeptides B and B1)
- TWNK (twinkle mtDNA helicase)
- BCL2L12 (BCL2 like 12)
- PTBP1 (polypyrimidine tract binding protein 1)
- UHRF1 (ubiquitin like with PHD and ring finger domains 1)
- HASPIN (histone H3 associated protein kinase)
- EIF4A1 (eukaryotic translation initiation factor 4A1)
- MCM3 (minichromosome maintenance complex component 3)
- NRM (nurim)
- GTSE1 (G2 and S-phase expressed 1)
- CDK4 (cyclin dependent kinase 4)
- FANCG (FA complementation group G)
- AURKB (aurora kinase B)
- C19orf48P (chromosome 19 open reading frame 48, pseudogene)
- PCNA (proliferating cell nuclear antigen)
- CDCA5 (cell division cycle associated 5)
- ZWINT (ZW10 interacting kinetochore protein)
- PFAS (phosphoribosylformylglycinamidine synthase)
- APRT (adenine phosphoribosyltransferase)
- CDK2 (cyclin dependent kinase 2)
- MYC (MYC proto-oncogene, bHLH transcription factor)
- KIFC1 (kinesin family member C1)
- RRM2 (ribonucleotide reductase regulatory subunit M2)
- FANCA (FA complementation group A)
- SNRPA (small nuclear ribonucleoprotein polypeptide A)
- IPO4 (importin 4)
- KIF20A (kinesin family member 20A)
- DDB2 (damage specific DNA binding protein 2)
- CDCA4 (cell division cycle associated 4)
- AEN (apoptosis enhancing nuclease)
- HROB (homologous recombination factor with OB-fold)
- PABPC1 (poly(A) binding protein cytoplasmic 1)
- APEX2 (apurinic/apyrimidinic endodeoxyribonuclease 2)
- EFNA4 (ephrin A4)
- CHST14 (carbohydrate sulfotransferase 14)
- POC1A (POC1 centriolar protein A)
- PLK1 (polo like kinase 1)
- MCM2 (minichromosome maintenance complex component 2)
- ORC1 (origin recognition complex subunit 1)
- RPS3 (ribosomal protein S3)
- RPLP0 (ribosomal protein lateral stalk subunit P0)
- MCM5 (minichromosome maintenance complex component 5)
- HDAC1 (histone deacetylase 1)
- TCF3 (transcription factor 3)
- BUB1 (BUB1 mitotic checkpoint serine/threonine kinase)
- RCC2 (regulator of chromosome condensation 2)
- RPS2 (ribosomal protein S2)
- TP53 (tumor protein p53)
- RAD51 (RAD51 recombinase)
- MYBL2 (MYB proto-oncogene like 2)
- DTYMK (deoxythymidylate kinase)
- TROAP (trophinin associated protein)
- MELK (maternal embryonic leucine zipper kinase)
- BAX (BCL2 associated X, apoptosis regulator)
- RFWD3 (ring finger and WD repeat domain 3)
- NUP62 (nucleoporin 62)
